Organism: Xenopus tropicalis
Source: Gene Ontology annotations
Aspect: molecular function
Evidence codes: IBA biological aspect of ancestor; IEA electronic annotation

Genes annotated directly (1):
- pdgfra: enables, IEA; IBA

GO term: platelet-derived growth factor alpha-receptor activity
Combining with platelet-derived growth factor isoform PDGF-AA, PDGF-BB or PDGF-AB to initiate a change in cell activity.
Identifier: GO:0005018
Synonyms: alphaPDGF receptor activity; PDGF alpha-receptor activity
Parent terms: is a platelet-derived growth factor receptor activity
